Organism: Mus musculus (genes given as human orthologs)
Source: Harmonizome dataset Allen Brain Atlas Adult Mouse Brain Tissue Gene Expression Profiles
Set type: tissue
Association: gene-tissue associations by differential expression of gene across tissues
Measurement: gene expression by in situ hybridization

High expression (1643):
ATP7B, SLC13A1, NTSR2, CCT6B, SLC6A18, TMEM208, CDHR5, RTN4IP1, BORCS6, THAP7, GREB1, ST6GALNAC1, STRIP1, RPL35, NFKBID, CD3G, PHF5A, SLC16A5, C17orf58, TEX28, ANAPC5, ADAMTS18, NIBAN1, TMPRSS11D, MKNK1,
DAXX, FANCC, HEMGN, DENND3, KLKB1, NIPA2, SAMHD1, TMED3, EPO, MORN1, ARMC3, POLR1G, SNTG2, SLC25A34, IL17B, BATF, IGF2BP1, NR1H3, IMPG1, SCARA5, TASP1, TMEM52B, WDCP, MIS12, LMCD1,
SUSD1, TRPM5, CSPG5, SSH1, CDX1, TMEM121, PLA2G3, KLHL20, CES4A, FXYD4, EXOSC5, ARID3A, POLA1, BRCA2, CD53, HK2, TTC24, CYB561D1, HAUS8, VCPKMT, SFPQ, H2BC10, ATP6V1G3, SLC67A1, EBP,
CD79A, TAAR6, RPA3, SPZ1, DYNC2LI1, SHARPIN, DMAC1, FAM110A, PNPLA2, CNTF, PCDH8, ARL2BP, BSG, MFSD6L, NBAS, KIN, THBS2, RGMB, TAPBP, IDO2, LAD1, SVBP, UQCC4, CMPK1, SNU13,
NXF1, SLC1A4, ATP6V0A4, XRCC4, MAGOHB, TRAFD1, ITPRID1, CIMIP6, RRP15, BCL3, LITAF, WIPF2, FAM135A, CDK5RAP3, C12orf56, ADPGK, ZNF143, RTCB, IFIT1B, NAGK, PM20D1, BORCS7, MYCBP2, FIBIN, CELA1,
NTRK1, CLDN22, JPH2, OR10P1, EVL, LRRC40, NUB1, SYNGR2, PXMP2, SNRPB2, COL13A1, ALDH18A1, CASTOR1, ATP6V0A2, CHTF18, NAA35, REPS1, SHLD1, CYB561D2, CAMP, GLMP, TMEM144, DCAF12L2, MED7, RPS26,
CYP4A22, ADGRG2, KCNIP1, ZFP36, ZBTB48, CINP, OC90, C1orf210, FABP12, GDPGP1, AVP, LMTK3, SRSF3, REG4, DDHD1, TNFRSF12A, DENND1A, RITA1, XPC, HCK, CNTROB, ZFYVE21, SH3YL1, SLC5A2, PHF12,
TP53BP1, UBL5, DLX4, PACRGL, PSD, BAZ1B, CALU, PPP4C, SLC27A5, SACK1B, CYP26A1, MED22, D2HGDH, CERT1, RALGPS2, LOC152586, EPPIN, INSL5, ATF7, GBP4, PRKD1, MAPKAPK5, JAGN1, TEAD4, LBH,
SDHAF2, FBXO4, PPEF2, PLA2R1, CAPN9, CISD2, TMEM88, PLEKHA8, CREM, IFI35, GALNT4, SH3KBP1, PSMC3IP, STK11, COMMD10, CFAP410, MBNL3, DNASE2, LAT2, TENT5A, CPT1B, DRAM1, CD209, ELK4, CFH,
RBP3, RPS19, PTGR1, TSPAN6, RIT1, EPPK1, CYC1, MTMR9, RTL3, SECISBP2, KDM5D, HACL2, DPYD, TRIM39, TRAPPC6B, NPL, PPP6R3, SLC4A11, ACAD10, AP3M1, SLFN5, IRF4, LGALS4, HSPA2, SLC19A1,
IRF1, DEPP1, TMEM40, GPATCH2, FBXO9, CCN5, VPS28, HAUS4, ERN1, ITGAL, UBA1, NPC1, ENTPD2, UBE2Q2, USP1, MTTP, NR2C1, USP21, CENPN, MPLKIP, AP4M1, CRYZ, MYH3, GNL3L, POLR2B,
PEBP4, KREMEN1, PMEL, HIP1R, IRAK1, CAV2, MLANA, HYAL4, SYNGR4, SOST, RPTN, INHBC, CASP8, MATCAP2, STK11IP, SLCO1A2, NUP58, TOE1, WDPCP, FPGS, CLN3, MEGF8, OSTC, SERPINA1, PAH,
DHRS13, NMUR1, RLBP1, PXK, PCDHB2, CHD4, PSMG3, CTF1, ALKBH3, VMA22, DTX3L, ARL6, FIBP, EIF3B, C14orf180, DPEP1, GNAI3, CD2AP, BCS1L, ZMYND8, ADAM20, SIL1, FANK1, GPR62, TMEM86A,
GSTP1, SULT1B1, RECQL5, CXCL13, ARL6IP1, PFDN4, MARVELD2, EIF3A, ANKLE1, PLA2G4B, LDB2, IFT70B, ANKRD65, ARL10, HUS1, FAM219B, TNRC6A, MINAR2, SOFU1, SLC35B2, SSC5D, TFAP2D, ACOT9, OLFML1, ATP1B1,
PTPRH, ADAM30, QPCT, BPIFB1, TAOK3, AGPAT1, PIGF, PLB1, ANKRD9, ITGA2B, RIMOC1, EBI3, CIRBP, SEC31B, RPL23, BAZ2A, ENTR1, BEX3, CCDC198, CPLX4, COX7A2, MKLN1, FBXO32, MTA1, SLC16A14,
SACK1A, SLX4, SNRPA1, PCDHB14, CNPY4, STX12, RALB, AFG3L2, FOLR2, PAFAH1B2, CLRN3, DHX57, GDF5, CNPY3, PHETA2, ACBD6, CD300LD, HAL, PPP1R26, CORO1C, REG3G, C1QC, STAT5B, DVL1, JMJD8,
BORCS5, DCAF17, INCA1, PRPSAP1, STAMBPL1, MICOS13, COLEC11, TFAP2C, FXYD6, NIPSNAP3A, VPS37A, TMTC2, DDX20, PRG2, POLR3H, THBS1, PEX12, SMC6, HTATIP2, MAJIN, ALG10, PAPOLA, PRND, NCKAP1L, ZFYVE26,
HYKK, TMEM11, PRRG4, MELTF, NUPR1, HEATR1, CD320, MAFF, HTT, B3GALNT1, NATD1, ZNF672, MGAT1, C11orf86, MTIF2, DDO, ENAH, POFUT3, SLC3A1, CNGA2, SV2A, ENG, NAPRT, LYRM2, PRPF3,
ID3, ZC2HC1B, MTMR4, HOXB6, B3GNT7, PBRM1, NHLRC2, IP6K2, NALF1, NUDT21, IL17RB, CDC20, RTN4RL1, LGALS9B, AIMP1, ICE2, PIGA, PPM1G, RSAD1, NTMT1, KIF18A, KRCC1, COL4A4, TNFSF14, NLE1,
PLPP2, METTL22, SCML4, PHTF2, ABHD14B, NUFIP2, NANS, SLC6A11, ALX3, MLC1, HAPLN1, OR6K2, GOLPH3L, APBB1, SPRYD3, MOB3C, DNTTIP2, PSMB8, SEMA3G, SMARCE1, NHLH2, NT5DC2, CHORDC1, BLTP2, PSME2,
CDCP1, HEATR6, CYB5D1, EMP3, TMEM38B, ARL8A, N4BP2L2, TEX47, RPP40, OXT, SELENOV, NECTIN2, SKIC2, TEFM, FZD6, C7, ACSM3, IL18R1, MESD, AAAS, RWDD2B, FLII, PNOC, RASIP1, HACL1,
FSHB, ADCYAP1R1, ICAM1, MMP1, CRYGS, CSTPP1, MDFI, PKHD1, MST1, VWA5A, TERB2, RRH, GUCA2A, PTH, EIF4G2, NUDCD1, COL4A3, HDGF, LY86, BSND, HIRIP3, PSKH1, SERP1, C2orf76, GALK2,
BNC1, RXRB, NCSTN, BNIPL, MYCBP, GPAT2, PLEKHF1, RPL8, NHERF4, ARMCX6, LRRC26, FLNA, KIF22, USHBP1, ADAMTS7, MAGED2, APLF, CLCA1, LMAN2L, HMGCL, AGER, CPA1, OR56A4, TRIM21, CCAR2,
LINS1, METTL21A, CADM1, HHIPL1, TAB1, ZNF91, ZNF436, MOB3B, TARS2, RFX2, PLCD1, TGFBR2, PLSCR1, TES, IRF2, E2F7, RTTN, CYP1A1, C10orf71, C6orf163, LOXL3, TMCO4, CIAO3, GET4, ACTN2,
SLC6A16, CDT1, RGS10, CD300LG, OR4M1, ATG7, TMEM168, DHFR, RBM17, ASPDH, CFAP161, LMBRD1, PROM2, P3H4, P2RY12, CRIPTO, DISP2, TOR1B, FASTKD4, HAUS1, TESPA1, TSN, MATN1, CPSF7, RNPS1,
TMEM220, WDSUB1, EMC9, ACOXL, PDIA5, UNC119, VSIG1, CACNG4, IL13RA1, COQ5, MACC1, RUNDC1, BTG4, ZBTB7B, LMO7, CATSPERB, BICRA, DMRT1, PSMD10, ACCS, FBXO2, LDLRAP1, VSIG4, UGT3A1, TRIM10,
CDK2AP2, NKPD1, TUBG2, SLC38A7, CLMB, C1orf174, ZDHHC19, PRSS50, ZDHHC4, PAX9, PSMB6, ZDHHC20, STMN3, B4GALT3, RNF10, HPSE2, PRKAR1A, LRRC38, C19orf25, CYP1B1, APOBEC3B, TFPI, TMEM150A, STX19, ZNF496,
ENKD1, SLC51B, TPCN2, CD300E, CHST7, TRMT2A, BTC, USP16, UBE2T, ZNF275, MTHFD2, AKR1D1, CYP3A5, CAPS2, TMEM63A, FGF8, MSLN, CFB, RFC4, SARNP, GPBP1L1, C1orf35, AIRE, NEK5, IFT27,
PLLP, TMT1B, SLC9A8, SPESP1, TAS2R7, LEFTY1, STX17, KRT25, NAGLU, ETFDH, FZR1, PKP2, PDGFD, RAB27B, SMIM14, MTARC1, SLC17A2, HABP4, POU2AF2, EGFL7, NEK6, GDPD3, RPAP2, CD5, NOL12,
MAP4K4, CXCR2, PLD5, WDR72, OXA1L, CTC1, CCNB3, TMEM119, MEGF6, IL17RE, STAT4, B9D1, SLC22A12, LENEP, SLC23A1, GTSF1L, PRSS58, RNASE13, AP1G1, RPS13, LDLRAD3, EBF2, H3C15, GPR37L1, PLSCR4,
NOP9, POP1, SHANK2, ZNF217, PCDHGA12, NR3C1, CDNF, LSM2, NICN1, SHTN1, SYCN, COL2A1, MAP3K8, CDH26, CALHM5, KDM6A, GPR84, TUB, COL6A1, S100A8, HMG20A, PLBD1, RNF130, MMP3, F10,
DYDC1, STX2, MANSC1, CST6, PDE6D, RNF183, ANGEL2, GLI3, WDR43, RTL8B, PDPN, C2, DGKK, TDO2, CFAP20, CDK5RAP1, SSH3, RAB38, LRIT1, MCCC2, ATF4, ZIC5, TANGO2, PDLIM7, NR2E1,
MAIP1, BRD3, UCK2, NFU1, CHGA, STXBP1, RAB7B, RIPK3, RUNDC3B, VPS37C, ALG8, UBE2D1, PDLIM5, FNDC3A, FCGR2A, ANKS4B, EXOSC3, TSPO, FAM53A, ASPSCR1, C16orf86, TROAP, DPPA4, SIGIRR, IL10RA,
ERLEC1, PRR16, KDF1, ALDH1A1, SLC7A6, MAPK8IP3, TRMT6, MRPL51, MORC4, ADI1, ACER3, MCAT, PSAP, DNAJC28, R3HDML, SSC4D, CUL4B, RSPH4A, NTS, SUGP2, INPP5F, GUCY2D, SLC16A13, RBMX2, DCXR,
TMEM176A, LRRK1, RIOK1, CTNS, RNF40, MIER2, CD36, GBA2, KIF15, EDN2, KLF4, RAD1, MTIF3, MARCO, HSPH1, SFT2D2, IDH1, MOGAT1, UGT1A3, TRMT1L, FRG1, KYAT1, RPS23, AEBP1, TIMD4,
LYAR, KLB, EIF5A, PDIA2, SEZ6L, ESR2, CYP4F22, MUC13, TMEM79, ACE2, TRMT1, ZNF263, HMG20B, DENND10, NOL4L, STN1, GLE1, CD200, SNX3, ZG16, PTTG1IP, RAB21, TMIE, CLSTN3, SLC38A10,
ABHD4, YTHDF1, PSAPL1, TMEM116, PEAR1, RPS28, DACH2, FBXL20, FAAP20, CHST3, ADD2, UBE4A, SLAMF7, ING4, LSG1, RARS1, AOX1, CRBN, TOX4, KCNV2, ACAP1, PSEN2, CYP8B1, RPS6KA6, ARX,
AMHR2, IDI1, SLC7A1, PTDSS2, GYS1, HARS2, ALDH9A1, SENP1, MMP15, CWC15, FAIM2, ZNF707, CNTFR, KATNAL1, CCDC124, TMEM139, DUSP23, RINL, TCERG1L, HAP1, PBLD, ZC3H12B, ZNF76, CD46, IMMP2L,
TAF12, PDZRN4, CACNG1, GATA6, CLDN12, KANK4, RHBDD2, DOCK2, S100A9, MARCHF8, DTX1, ZP2, ASB12, NUF2, TMED1, ATP6AP1, RHPN1, CDH3, DCPH1, SLC4A1, BOC, LIMD1, ARSK, CHEK2, MARCHF6,
PNN, APPBP2, MSX2, HAO2, FADS1, VAT1, SPARC, TMEM45B, MAGT1, QKI, TCEAL7, TOR1A, MRPS5, DERA, MEF2B, RAB39A, CSN3, NOL8, PPIH, ZNF250, AGMAT, STX11, BROX, FUBP3, PHF3,
TRIB3, STK40, LRTM1, LZTS3, CCDC15, RNF213, PKNOX1, SLC16A4, RIN3, ERLIN2, ANGEL1, CFAP418, RPS15, SATB1, CP, PHPT1, ARCN1, RFX1, TMEM201, SORCS3, WDR26, ERAP1, DCTPP1, C8orf33, DEPDC7,
IL4, ENTPD6, TOM1, PADI2, ANGPT2, ARAP3, DNAAF6, NUP35, CD226, MED27, RNASEH2A, RPS16, CCL20, ANKRD46, CD302, ADCY10, PLP2, CZIB, TEX38, UBE2D3, DGUOK, IL17RC, EML3, XXYLT1, HOXD9,
LRCH2, KTI12, DERL3, TXNDC11, ZNF449, PRPSAP2, PCSK4, PEX6, CCDC18, GPR55, TOX3, EFEMP1, BEX4, TGFB1, TSR3, EIF3I, NUCB1, ALKBH2, ITIH1, EN2, RPS12, PANX3, MS4A6A, TMPRSS11F, RBM48,
MOK, PDE4B, TNFRSF17, GSTO2, SLC61A1, PDK3, TLX2, FDPS, FXR2, ARHGAP17, KCTD14, TCF21, MMP12, KCNJ8, EPB41L5, AFF4, FAM221B, LYRM9, DNAJC5G, JUNB, IKZF1, SIX1, MPG, MFAP2, PLEKHG2,
NTN4, LAP3, VCL, NR2F2, SAMD14, ART4, C22orf23, IL1R1, ST8SIA2, CDKAL1, RHBDD1, PCBD2, SPEM2, RBM34, TMEM164, MIXL1, SLC66A1, LRRC58, PLEKHS1, RPUSD4, LRRC3B, MAGEB16, DAPK2, NXT2, CENPM,
DAAM1, TCEAL6, PIGS, AMIGO2, TSACC, NUDT11, TERF1, F13B, MTHFD1L, IPO13, BNIP2, ZNF551, GNGT1, CHRAC1, OAZ1, FMNL3, IL38, FAM167B, SERPINB1, GDF2, SLC2A9, FZD2, DHRS7C, DDX39B, PUS10,
TAF4, HS6ST2, SH3PXD2B, AEBP2, VILL, NEUROG3, ANO2, PCNX1, EAF2, BIK, TICAM1, SOCS3, MAPK6, NR4A2, CCDC134, NOD2, CMTM8, PJVK, PADI4, TBC1D16, ANKEF1, SERPINA5, RMDN1, RRP7A, MTM1,
CYFIP2, HHAT, RNASEK, OR1L6, TELO2, MCMDC2, ZSCAN10, DNLZ, PEG10, ADGRB3, SPINDOC, UPK1B, PELI1, ARHGDIA, C8orf58, ARHGAP22, CD4, AMDHD2, STMN4, SMAP2, HNF4A, MYOC, MYO3A, CNOT6, NDN,
ZNF726, UBE2W, ATOX1, PRKRIP1, MZT1, TMEM125, TM7SF2, DCT, PCTP, BPNT2, MARCKSL1, DDIT4L, SCLY, PALM, NRSN2, SDCBP2, SEMA3C, UBL4B, PLA2G2C, ITGA10, FAM89B, ACTL6B, ZNF22, GABRQ, FASN,
SMYD5, HIP1, SHROOM1, ZIK1, WDR12, SLC35F6, GPR19, MAP3K6, ACP2, LTF, SPMIP5, NDUFAF4, HSD17B12, KCNC4, OLIG1, ADHFE1, ACVR1C, FASTKD5, RIC8A, STOX1, CNOT4, BBOX1, HELQ, PCSK1, TMCO5A,
AKR1E2, MCPH1, SCG5, ARHGEF1, ARG1, FBLN2, CDS2, SLC26A8, HOXD4, TSPO2, ANPEP, OR6B1, CYP4F12, BMP15, RPE65, LOC81691, ADCY3, UGT2B17, ANO1, MUC6, TEX2, OAS1, MT-ND3, LAMP3, EEF1B2,
MBL2, AAR2, MGP, PHKA1, JAZF1, CAV3, EDARADD, UBALD2, CMTM3, PLEKHB2, DRAM2, SULT2B1, TIMM50, BUB3, MLPH, RNF180, MATK, ODF4, SLAIN2, DBNL, SLC7A13, CHRNA9, RNF114, C11orf65, SKIC3,
CPSF4L, ANAPC11, ATP1B2, SLC28A2, KLF3, CD163, DFFA, GJB6, TM9SF1, PDYN, CD81, RELB, MTMR10, APC, ESS2, RANGAP1, UNG, IGBP1, FAM32A, GRHPR, SH3BP1, OR2T6, TRIM25, TSSC4, RS1,
ABT1, FERMT2, PICALM, BEGAIN, MAST2, KRAS, F9, TMEFF1, ZDHHC11, PPP1R27, TAFA5, TBL3, CHFR, C9orf78, MAP3K11, ZDHHC1, DPH6, HDGFL3, ZNG1A, DLGAP5, PDXK, MEST, SPATA32, HTR7, SRBD1,
BIN1, RAD54L, TUFT1, PSMA5, TBC1D25, GPR61, NACA, CELSR3, FXYD5, TWSG1, GLYR1, LRPAP1, TMEM218, SYTL3, TRPC5, COL9A2, LIG1, PPCDC, SLFNL1, ABRAXAS1, RBM12, DHRS11, KCTD4, CYB5D2, TCIRG1,
LZTFL1, OR2C1, TMEM120B, NDUFV3, TRPT1, DKK4, ACSM4, S100A6, NUDCD2, F2, SLC30A2, NUBP1, KIF12, NRG4, RCN2, TMEM221, STK38L, UPP2, ADRB2, LECT2, E2F1, USF3, RPL18A, CTSC, MRPS12,
ARHGAP35, EIF2B1, PRSS23, KYNU, PATZ1, SLC10A5, NCF4, GRB10, MATCAP1, GSTA3, AGTR1, C9orf43, MCM4, PSMD12, TMEM17, PTPRS, TMEM161B, XRN1, TGFBRAP1, SLC2A2, ATG14, ST8SIA6, YTHDF3, MAP3K20, FXYD1,
NLRX1, ME2, ASPG, SLPI, CSRP1, NOX4, NETO2, ADAMTS1, PES1, CCNA1, FGL2, NMRAL1, VDR, POU2AF1, RIN2, CD79B, NSUN4, CEBPE, NPRL3, MBNL1, RPS21, HGFAC, SMYD3, PAQR5, SCX,
REEP5, HSD3B1, TIMM10B, ERLIN1, GPX7, ZNF277, HMX1, FARS2, RBM4B, IL17RD, VSIG10, KIF2C, RGS7, PARVG, HSPG2, DRD5, TXNRD2, ADAT2, UBXN2A, CST7, EPYC, BPIFC, DDI2, RPGR, SLC39A11,
RCE1, CANX, HDC, ZBTB18, LAMTOR4, TRIM68, EARS2, CEP68, CASS4, RPL6, IL17F, ESCO2, BCR, LRRC8D, CIMIP4, WBP4, CCN1, ADAMTS9, LGALS2, C1S, MYL9, WIPF1, CYP11A1, ADCYAP1, RGL3,
ADTRP, PLA2G2D, RGR, JARID2, HDAC10, SERPINE1, SBK3, FANCE, ZCCHC24, PCSK1N, SACK1E, TMA16, GRAP2, OR1D2, TMEM101, ZFP42, NEU3, THAP1, CHP2, METTL2A, LRRC20, SCAMP4, PRDM11, WNT1, EQTN,
LTC4S, ZNF267, CSRP2, PIWIL2, KPRP, CYP39A1, CSTF2, SREK1, CARF, SPINT4, CTSG, RNF170, WNT6, CCDC82, VWA1, BHLHA15, MPP7, KLHL15, CLHC1, ARPC1A, CXXC4, CMSS1, HSF2, FAM111A, GOLGA5,
TRAPPC2, POMGNT2, RUSC1, PRELID3B, USB1, YIPF4, DONSON, KRTDAP, CCDC181, SIRT3, CD7, PLCB2, CETN3, CYBB, SLC24A1, ADAM28, NANOS2, RNF185, VTI1B, SEMA5B, G3BP2, A4GALT, EVPL, CALHM2, GNA13,
RGS5, METTL1, EDNRB, CBR1, C11orf24, SEC16A, TMEM209, A1CF, GLIS1, EPHA6, PXMP4, HSD17B10, DCLRE1B, ORC5, ZPBP, PDE10A, TTC36, AADACL4, MDK, CAVIN1, LGI4, SDS, HSD17B6, TNFRSF11B, TMC8,
MACIR, UBE2O, MXRA8, BSPRY, HYAL1, NAAA, ITIH3, PELI2, POU2F1, SMIM8, UNC13C, ADH5, EMCN, CENPQ, RAB7A, PLAC1, CSNK1E, FIRRM, PTF1A, SLC26A5, INTS9, PYY, FGG, ZNF367, ASB10,
EPS15, VPS35L, AMIGO1, C1orf198, SLC35C1, GPER1, TLR6, DTX2, AMFR, ECSIT, FGD6, DRC10, RHBDF2, XPOT, CHRNB1, PIWIL1, JAG2, ZC3H12D

Gene list: ventrolateral preoptic nucleus
